GOBP_RENAL_ABSORPTION
Homo sapiens, MSigDB 2026.2.Hs, GO biological process

renal absorption

Exact source: GO:0070293

Members (39):
- PRKACA (protein kinase cAMP-activated catalytic subunit alpha)
- PTH (parathyroid hormone)
- GSN (gelsolin)
- GNAS (GNAS complex locus)
- EDN1 (endothelin 1)
- AVPR2 (arginine vasopressin receptor 2)
- AMN (amnion associated transmembrane protein)
- TRPV5 (transient receptor potential cation channel subfamily V member 5)
- OXSR1 (oxidative stress responsive kinase 1)
- PTH1R (parathyroid hormone 1 receptor)
- SLC5A1 (solute carrier family 5 member 1)
- SLC6A18 (solute carrier family 6 member 18)
- WNK4 (WNK lysine deficient protein kinase 4)
- NHERF1 (NHERF family PDZ scaffold protein 1)
- AVP (arginine vasopressin)
- CLDN16 (claudin 16)
- STK39 (serine/threonine kinase 39)
- EDNRA (endothelin receptor type A)
- AKR1C3 (aldo-keto reductase family 1 member C3)
- ADIPOQ (adiponectin, C1Q and collagen domain containing)
- MAGED2 (MAGE family member D2)
- KLHL3 (kelch like family member 3)
- HYAL2 (hyaluronidase 2)
- CLCNKB (chloride voltage-gated channel Kb)
- HNF1A (HNF1 homeobox A)
- CLDN4 (claudin 4)
- HBB (hemoglobin subunit beta)
- SGK1 (serum/glucocorticoid regulated kinase 1)
- SLC5A4 (solute carrier family 5 member 4)
- GAS6 (growth arrest specific 6)
- WNK3 (WNK lysine deficient protein kinase 3)
- CLDN19 (claudin 19)
- SLC12A3 (solute carrier family 12 member 3)
- HAS2 (hyaluronan synthase 2)
- KCNQ1 (potassium voltage-gated channel subfamily Q member 1)
- SLC15A2 (solute carrier family 15 member 2)
- EDNRB (endothelin receptor type B)
- SLC5A2 (solute carrier family 5 member 2)
- CLCNKA (chloride voltage-gated channel Ka)
